Organism: Homo sapiens
Source: DISEASES (Jensen lab), knowledge channel; confidence from 1 to 5

Genes annotated directly (8):
- SNCAIP (synuclein alpha interacting protein): confidence 4, AmyCo; UniProtKB-KW
- MAPT (microtubule associated protein tau): confidence 4, AmyCo; UniProtKB-KW
- SOD1 (superoxide dismutase 1): confidence 4, AmyCo; UniProtKB-KW | confidence 5, MedlinePlus
- APOE (apolipoprotein E): confidence 4, AmyCo; UniProtKB-KW | confidence 5, MedlinePlus
- SNCA (synuclein alpha): confidence 4, AmyCo; UniProtKB-KW | confidence 5, MedlinePlus
- APP (amyloid beta precursor protein): confidence 4, AmyCo; UniProtKB-KW | confidence 5, MedlinePlus
- CTSD (cathepsin D): confidence 4, AmyCo; UniProtKB-KW
- HTT (huntingtin): confidence 4, AmyCo; UniProtKB-KW | confidence 5, MedlinePlus

Genes annotated directly: confidence 4, UniProtKB-KW (361):
AARS2, ADPRS, PRKCG, PRKRA, ARL6IP1, AP4E1, ATXN7, TRIP4, KCTD7, PITRM1, SYT14, TDP1, ANXA11, MORC2, DAGLA, CLN8, THG1L, CSF1R, NDRG1, ATG5, NEFL, PI4KA, TPP1, SYNJ1, ATP5MC3,
LITAF, GJC2, POLR3K, TBCD, PLP1, PPP5C, PTPA, POLG, TREM2, FLVCR1, VPS13C, HK1, SLC31A1, DNAJC3, EIF4G1, CLN3, MT-ND2, BAG3, CERS1, CYP7B1, UNC5C, DNAJB2, SBF1, LMNA, TMX2,
MTRFR, STUB1, RAB10, SBF2, FARSB, DBN1, BEAN1, UBA5, SORL1, PPT1, MAG, AMFR, SLC5A7, PRDM8, SLC12A1, SLC6A3, TMEM106B, CCDC88C, KCNC1, GCSH, SLC33A1, COQ8A, VPS53, NRROS, MME,
SH3TC2, ELP1, HPDL, PRDM12, SNX14, HEXB, CAPRIN1, COA7, RAB32, PRPS1, UBQLN4, AP5Z1, JAG1, TMEM230, ASCC1, FBLN5, ZFYVE26, ATG7, EMC1, AGTPBP1, GCH1, TBCE, SLC5A6, GRID2, DNAJC5,
NAGLU, MFSD8, VPS37A, ITPR1, CRAT, MED11, COASY, VPS13D, DAO, SLC7A6OS, UNC80, SLC18A2, ABCA7, MATR3-2, AP4S1, NHLRC1, FDXR, MFN2, ACBD6, TFG, GDAP1, DNAJC6, AIFM1, ATP7A, FGD4,
LRP12, MT-ND1, HEXA, NOTCH2NLC, CSTB, EXOSC9, HACE1, NT5C2, KIF5A, MTMR2, TTBK2, VAC14, MED25, SLC30A10, TH, RAB7A, ALDH18A1, ERLIN1, ZNHIT3, ELP3, DDHD1, COX6A1, SDHA, TRPV4, CYP2U1,
CYLD, GAN, CDK5, YARS1, PMP2, CHCHD2, SAMD9L, UBTF, TGM6, SURF1, WNK1, CACNA1G, ACO2, NAXE, CLN5, VAMP1, PRICKLE1, WARS2, TMEM63C, LMNB2, ATP1A3, SPTAN1, PMPCB, GDAP2, TREX1,
L1CAM, SELENOI, DHTKD1, FBXO7, NIPA1, CNR1, NPTX1, CAPN1, PLEKHG5, NAXD, TWNK, IREB2, SPART, NEK1, DAB1, B4GALNT1, ECHS1, PMPCA, COQ7, FOLR1, EEFSEC, TOE1, PNPLA6, GOSR2, NOTCH2NLA,
SCARB2, THAP11, EMILIN1, EPM2A, ZFYVE27, BORCS8, WWOX, CCNF, FICD, TBCE-2, SPTLC1, TXN2, ALG14, EEF2, TMEM240, SEMA6B, RNF170, HARS1, TMEM175, TAF1, PUM1, TDP2, LETM1, AP4M1, ERLIN2,
SCN11A, PRUNE1, FGGY, RUBCN, ELOVL5, GRM1, PDK3, DNM2, CLN6, EPRS1, PCLO, CPT1C, CFAP276, ATP1A1, SPG7, SPAST, FARS2, FA2H, SIRT2, UQCRC1, SPG21, RALGPS2, FTH1, INF2, RETREG1,
TANGO2, CCDC88A, GBF1, TECPR2, ABHD16A, RTN2, APLP1, DTYMK, EXOC2, DDHD2, CTSF, KIF1A, DNAJC13, PNPT1, ATP2B3, PPP2R2B, TM2D3, REEP2, CNP, NKX6-2, ATP6AP2, FAT2, DST, ATXN10, SLC25A46,
ANO10, MARS1, PRICKLE2, KIF1B, CADM3, KIF1C, AARS1, SCYL1, ITPR3, KCNC3, SLC44A1, PDYN, ATXN7-2, HSD17B10, AP4B1, PSAP, VPS41, HSPD1, AFG3L2, GRN, PCNA, SPTBN2, COQ4, NGF, TBP,
POLR3B, IBA57, PRDX3, ZFHX3, ADAM10, LRSAM1, VWA3B, RAB39B, HIP1, ITM2B, GNB4, SMPD1, ATL1, TRIM2, TRPC3, WARS1, SLC9A1, NFU1, OPA1, SPTSSA, MTPAP, SPTLC2, PLD3, TIA1, KIDINS220,
MPV17, ELOVL4, PTRHD1, ENTPD1, GIGYF2, KLC2, UBAP1, PMP22, CLCN6, EXOSC8, EGR2, PCYT2, GJB1, WASHC5, NR4A2, GSK3B, DPP6, CWF19L1, CHP1, DSTYK, GSK3A, NHLRC2, PDXK, SLC39A14, KARS1,
KCND3, GBA2, HTRA2, NARS1, NALCN, MARS2, EXOSC1, PRX, KPNA3, DCAF8, REPS1

Genes annotated directly: confidence 5, MedlinePlus | confidence 4, UniProtKB-KW (85):
PRPH, LRRK2, NOP56, VRK1, UBA1, HNRNPA1, MATR3, VCP, PNKP, HSPB3, SERPINI1, RARS2, SACS, CHMP2B, AMPD2, GBA1, PINK1, ATXN1, BSCL2, TARDBP, DCTN1, IGHMBP2, PSEN1, CLP1, ATM,
ANG, C19orf12, NEFH, SMN1, TUBA4A, PIK3R5, TBK1, C9orf72, PLA2G6, UCHL1, VPS13A, REEP1, ASAH1, WDR45, SLC12A6, HSPB8, FBXO38, SQSTM1, CHMP1A, TSEN34, FMR1, VPS35, TSEN2, XRCC1, PSEN2,
DYNC1H1, PARK7, ERBB4, AR, SIGMAR1, GARS1, PRKN, PFN1, ATP13A2, SPG11, TSEN54, FUS, ATXN2, SETX, SEPSECS, COQ2, SYNE1, ATN1, ATXN3, UBQLN2, TRPM7, SMN2, APTX, FTL, OPTN,
HSPB1, CACNA1A, VAPB, ALS2, CHCHD10, FGF14, FIG4, PANK2, EXOSC3, BICD2

Genes annotated directly: confidence 4, AmyCo (14):
- A2M (alpha-2-macroglobulin)
- AGRN (agrin)
- APCS (amyloid P component, serum)
- CLU (clusterin)
- CST3 (cystatin C)
- CTSB (cathepsin B)
- HSPG2 (heparan sulfate proteoglycan 2)
- IL6 (interleukin 6)
- MAP1B (microtubule associated protein 1B)
- SERPINA3 (serpin family A member 3)
- YWHAE (tyrosine 3-monooxygenase/tryptophan 5-monooxygenase activation protein epsilon)
- YWHAG (tyrosine 3-monooxygenase/tryptophan 5-monooxygenase activation protein gamma)
- YWHAQ (tyrosine 3-monooxygenase/tryptophan 5-monooxygenase activation protein theta)
- YWHAZ (tyrosine 3-monooxygenase/tryptophan 5-monooxygenase activation protein zeta)

Genes annotated directly: confidence 5, MedlinePlus (7):
SLC52A3, SCN2A, XK, SLC1A3, KCNA1, SLC52A2, FXN

Further genes annotated to more specific terms (276):
ABCA4, ABCB7, ABCD1, ABHD12, ACOX1, ACTA2, ADAM9, ADGRV1, AFF2, AGBL5, AHR, AIPL1, ALMS1, ARHGEF10, ARHGEF18, ARHGEF18-2, ARL6, ARMS2, ARSA, ARSB, ARSG, ARX, ASPA, ASPM, ATP7B,
ATRX, BBS2, BEST1, C1QA, C1QB, C1QC, C2, C3, C9, CA4, CACNA1F, CACNA2D4, CASK, CDH23, CDHR1, CDKL5, CEP250, CEP290, CEP78, CERKL, CETP, CFAP410, CFAP418, CFB, CFH,
CFHR1, CFHR2, CFHR3, CFHR4, CFHR5, CFI, CHM, CIB2, CISD2, CLCC1, CLCN1, CLRN1, CNBP, CNGA1, CNGA3, CNGB1, CNGB3, CNNM4, CNTNAP1, COL10A1, COL8A1, CP, CRB1, CRB2, CRX,
CX3CR1, CYP27B1, CYP4V2, DCTN2, DHDDS, DHX38, DLAT, DMPK, DNAJC19, DNAJC30, DNMT1, DRAM2, DRP2, ERCC2, ERCC3, ERCC4, ERCC5, ERCC6, ERCC8, ESPN, EXOSC2, EYS, F13B, FAM161A, FGD1,
FILIP1L, FLNA, FRK, FSCN2, GALC, GFAP, GPC1, GSN, GUCA1A, GUCA1B, GUCY2D, HEPACAM, HGSNAT, HINT1, HKDC1, HLA-DRB1, HMCN1, HNRNPA2B1, HPRT1, HTRA1, IDH3A, IDH3B, IDS, IFT140, IFT172,
IL2RA, IL7R, IMPDH1, IMPG1, IMPG2, IQCB1, JPH1, KCNV2, KIAA1549, KIF3B, KLHL7, LAMP2, LIPC, LRAT, LTF, LZTR1, MAK, MAP2, MCM3AP, MECP2, MED12, MERTK, MFRP, MLC1, MT-ATP6,
MT-CO1, MT-CO3, MT-CYB, MT-ND4, MT-ND4L, MT-ND5, MT-ND6, MT-TS2, MYO7A, NDUFS2, NEK2, NF1, NF2, NPHP1, NPHP4, NR2E3, NRL, OFD1, OPA3, PCARE, PCDH15, PCYT1A, PDE6A, PDE6B, PDE6C,
PDE6G, PDHA1, PDHB, PDHX, PDP1, PDZD7, PEX7, PHF8, PHYH, PITPNM3, POC1B, POLR3A, POMGNT1, PPP2R3C, PQBP1, PRCD, PRICKLE3, PRNP, PROM1, PRPF3, PRPF31, PRPF4, PRPF6, PRPF8, PRPH2,
PTRH2, RAB28, RAX2, RBP3, RDH12, RDH5, REEP6, RGR, RHO, RIMS1, RLBP1, RNF216, ROM1, RP1, RP1L1, RP2, RP9, RPE65, RPGR, RPGRIP1, RPS6KA3, RS1, SAG, SAMD11, SCAPER,
SCN9A, SCO2, SDC1, SDC2, SDC3, SDCCAG8, SEMA4A, SERPINA1, SGPL1, SIL1, SLC16A2, SLC4A4, SLC6A8, SLC7A14, SLC9A6, SLITRK1, SMARCB1, SMS, SNRNP200, SPATA7, SUMF1, TGFBI, THAP1, TIMP3, TLCD3B,
TLR4, TMEM216, TMEM67, TNF, TNFRSF10A, TNFRSF1A, TOPORS, TRNT1, TSC1, TSC2, TTC8, TTLL5, TTPA, TTR, TULP1, UNC119, UPF3B, USH1C, USH1G, USH2A, VWA8, WDR19, WFS1, WHRN, ZNF408,
ZNF513

Term: neurodegenerative disease
A central nervous system disease that results in the progressive deterioration of function or structure of neurons.
Identifier: DOID:1289
Synonyms: central nervous system degenerative diseases; degenerative disease; Degenerative Neurologic Disease; degenerative neurologic diseases; Degenerative Neurologic Disorder; degenerative neurologic disorders
Parent terms: is a central nervous system disease; is a nervous system disease
Child terms with annotated genes: aceruloplasminemia (1); synucleinopathy (52); hereditary ataxia (76); pontocerebellar hypoplasia (10); agenesis of the corpus callosum with peripheral neuropathy (1); neurodegeneration with brain iron accumulation (5); olivopontocerebellar atrophy (1); motor neuron disease (59); demyelinating disease (18); multiple system atrophy (3); prion disease (10); tauopathy (28); Nervous System Heredodegenerative Disorders (347); TDP-43 Proteinopathies (46); primary cerebellar degeneration (73); eye degenerative disease (176)
